Organism: Homo sapiens
Source: miEAA, GO Annotations indirect mature

microRNAs (226):
hsa-miR-105-5p, hsa-miR-10a-5p, hsa-miR-1182, hsa-miR-1200, hsa-miR-1205, hsa-miR-122-5p, hsa-miR-1224-3p, hsa-miR-1236-3p, hsa-miR-1238-3p, hsa-miR-124-3p, hsa-miR-1244, hsa-miR-1247-3p, hsa-miR-1253, hsa-miR-1267, hsa-miR-1275, hsa-miR-128-3p, hsa-miR-1289, hsa-miR-129-5p, hsa-miR-1296-3p, hsa-miR-1297, hsa-miR-1303, hsa-miR-1306-5p, hsa-miR-130b-5p, hsa-miR-1321, hsa-miR-143-5p,
hsa-miR-145-5p, hsa-miR-1470, hsa-miR-147a, hsa-miR-16-5p, hsa-miR-1825, hsa-miR-185-5p, hsa-miR-1909-3p, hsa-miR-192-5p, hsa-miR-193b-5p, hsa-miR-194-3p, hsa-miR-197-3p, hsa-miR-1976, hsa-miR-199a-5p, hsa-miR-199b-5p, hsa-miR-204-5p, hsa-miR-21-5p, hsa-miR-211-5p, hsa-miR-215-3p, hsa-miR-215-5p, hsa-miR-216a-3p, hsa-miR-216b-5p, hsa-miR-217-5p, hsa-miR-26a-5p, hsa-miR-26b-5p, hsa-miR-27a-3p,
hsa-miR-27b-3p, hsa-miR-2909, hsa-miR-296-3p, hsa-miR-302b-5p, hsa-miR-302d-5p, hsa-miR-3065-3p, hsa-miR-30a-5p, hsa-miR-3125, hsa-miR-3135b, hsa-miR-3150b-3p, hsa-miR-3152-3p, hsa-miR-3175, hsa-miR-3183, hsa-miR-3187-3p, hsa-miR-3198, hsa-miR-3202, hsa-miR-324-5p, hsa-miR-330-3p, hsa-miR-335-5p, hsa-miR-34a-5p, hsa-miR-34c-5p, hsa-miR-3652, hsa-miR-3663-5p, hsa-miR-367-5p, hsa-miR-3672,
hsa-miR-3681-3p, hsa-miR-371a-5p, hsa-miR-371b-5p, hsa-miR-372-5p, hsa-miR-373-5p, hsa-miR-378a-5p, hsa-miR-3911, hsa-miR-3914, hsa-miR-3916, hsa-miR-3926, hsa-miR-3928-3p, hsa-miR-411-5p, hsa-miR-4279, hsa-miR-4287, hsa-miR-4294, hsa-miR-4306, hsa-miR-4309, hsa-miR-4324, hsa-miR-4418, hsa-miR-4423-5p, hsa-miR-4430, hsa-miR-4434, hsa-miR-4435, hsa-miR-4447, hsa-miR-4454,
hsa-miR-4465, hsa-miR-4472, hsa-miR-4476, hsa-miR-449a, hsa-miR-449b-5p, hsa-miR-4516, hsa-miR-4524a-3p, hsa-miR-4524b-3p, hsa-miR-4525, hsa-miR-455-3p, hsa-miR-4640-3p, hsa-miR-4644, hsa-miR-4665-5p, hsa-miR-4667-3p, hsa-miR-4685-3p, hsa-miR-4688, hsa-miR-4691-3p, hsa-miR-4691-5p, hsa-miR-4701-5p, hsa-miR-4712-5p, hsa-miR-4716-3p, hsa-miR-4716-5p, hsa-miR-4722-3p, hsa-miR-4723-3p, hsa-miR-4723-5p,
hsa-miR-4739, hsa-miR-4753-3p, hsa-miR-4755-3p, hsa-miR-4756-5p, hsa-miR-4764-3p, hsa-miR-4781-3p, hsa-miR-4784, hsa-miR-483-5p, hsa-miR-484, hsa-miR-486-3p, hsa-miR-494-3p, hsa-miR-500b-3p, hsa-miR-5010-5p, hsa-miR-504-3p, hsa-miR-509-3-5p, hsa-miR-509-5p, hsa-miR-513a-5p, hsa-miR-5193, hsa-miR-5195-3p, hsa-miR-544b, hsa-miR-548s, hsa-miR-5571-5p, hsa-miR-5693, hsa-miR-5697, hsa-miR-5698,
hsa-miR-5703, hsa-miR-581, hsa-miR-588, hsa-miR-6131, hsa-miR-6132, hsa-miR-615-3p, hsa-miR-616-5p, hsa-miR-618, hsa-miR-625-5p, hsa-miR-642a-5p, hsa-miR-644a, hsa-miR-6499-3p, hsa-miR-6501-5p, hsa-miR-659-5p, hsa-miR-660-3p, hsa-miR-670-3p, hsa-miR-6722-3p, hsa-miR-6727-3p, hsa-miR-6731-5p, hsa-miR-6734-3p, hsa-miR-6743-5p, hsa-miR-6747-3p, hsa-miR-6748-5p, hsa-miR-6749-3p, hsa-miR-6758-5p,
hsa-miR-6759-5p, hsa-miR-6769b-3p, hsa-miR-6773-3p, hsa-miR-6778-3p, hsa-miR-6780a-3p, hsa-miR-6790-3p, hsa-miR-6791-3p, hsa-miR-6792-3p, hsa-miR-6793-5p, hsa-miR-6794-5p, hsa-miR-6807-3p, hsa-miR-6812-3p, hsa-miR-6818-5p, hsa-miR-6821-3p, hsa-miR-6825-5p, hsa-miR-6829-3p, hsa-miR-6832-3p, hsa-miR-6832-5p, hsa-miR-6835-3p, hsa-miR-6836-5p, hsa-miR-6843-3p, hsa-miR-6848-3p, hsa-miR-6856-5p, hsa-miR-6859-5p, hsa-miR-6864-3p,
hsa-miR-6869-5p, hsa-miR-6870-5p, hsa-miR-6871-3p, hsa-miR-6876-5p, hsa-miR-6879-3p, hsa-miR-6881-3p, hsa-miR-6887-3p, hsa-miR-7-5p, hsa-miR-7106-5p, hsa-miR-7109-5p, hsa-miR-7111-3p, hsa-miR-7111-5p, hsa-miR-744-3p, hsa-miR-7515, hsa-miR-765, hsa-miR-770-5p, hsa-miR-7853-5p, hsa-miR-802, hsa-miR-8055, hsa-miR-8065, hsa-miR-8085, hsa-miR-8087, hsa-miR-877-3p, hsa-miR-891a-3p, hsa-miR-92a-3p,
hsa-miR-944

microRNA set: solute:inorganic anion antiporter activity (GO:0005452)
